GO term: optokinetic behavior
Species: Canis lupus familiaris
Database: Gene Ontology annotations
Description: The behavior of an organism pertaining to movement of the eyes and of objects in the visual field, as in nystagmus.
Identifier: GO:0007634
Synonyms: optokinetic behaviour
Parent terms: is a visual behavior
Aspect: biological process
Evidence codes: IEA electronic annotation

Genes annotated directly (2):
- HOXA1 (homeobox A1): involved in, IEA
- OPN4 (opsin 4): involved in, IEA
